Organism: Homo sapiens
Source: Harmonizome dataset Pathway Commons Protein-Protein Interactions
Set type: interacting protein
Association: protein-protein associations from low-throughput or high-throughput protein-protein interaction data
Measurement: association by data aggregation

Genes (464):
EXOSC10, HSPA4, HRNR, IARS1, PRKAB2, EIF3F, HSPA8, HNRNPA3, RPL17, CAMK2G, VCP, SNRNP200, ITGB4, RPL23A, HACD3, TBKBP1, PRPF19, ALYREF, PRKCSH, NIP7, TP53BP1, RPS4X, PLK1, ARFGEF2, IKBKE,
SRP14, GPRC5A, COPB2, XPO1, KRT73, EWSR1, RANGAP1, ZNF326, RPS11, EZR, GRWD1, ELAVL1, SPTBN1, SPR, RPL4, NONO, DSG1, RPS2, KRT8, RPS26, CALR, PSMD3, NSUN2, RPL30, RACK1,
HNRNPDL, HNRNPAB, SF3B2, S100A8, CDK3, EPRS1, KRT13, AIMP1, CDC5L, HSPA5, SGPL1, SERPINB12, TUBA1B, HNRNPA1, AGRN, RPS7, MARK3, HNRNPUL1, YBEY, GEMIN5, KRT18, PRKAG1, HTATSF1, UPF1, PDIA4,
AP2A1, NAT10, SMC2, KRT19, SRPK1, MRE11, HDAC6, CD81, RPS6KA4, RPL22, MLEC, RPS14, KRT15, ACOX1, XRCC6, TTN, KRT7, KTN1, LAMB2, AHNAK, GSK3A, HEBP1, MTREX, EFTUD2, CAMK2D,
KRT78, RPL11, PFKP, RPS6, DSC1, RAN, RPSA, DDX5, IQGAP1, EIF3E, STK33, PSMD1, HNRNPF, RPL10A, GYS1, PRKCD, GSK3B, FER, HSP90AB1, THOC2, RPL27, SRP9, PSMD12, DCD, RPL8,
GAK, RBMX, HNRNPC, KRT14, CAVIN1, DYNC1H1, KPNB1, SQSTM1, NPM1, TNK1, RPS6KA1, H1-1, PIM1, GSN, MAP3K11, SNRPE, GEMIN4, STRAP, CCT3, SFPQ, CLTC, DNAJC10, HSPH1, PPIA, RPLP0,
FLII, RPS23, SMC4, DYNC1LI1, EIF3C, PRKAA1, NUMA1, GTF2I, FLNB, PABPC4, ATP2A2, SYNCRIP, ILF2, GNL3, RPS13, KRT16, CHMP2A, SF3B4, PSMA2, RPS15A, PLEC, KRT4, ILF3, PKM, RPS28,
RPS19, FLNA, EPPK1, PUF60, RPL12, RPLP1, ACACA, RPS6KA6, PKN1, RPL19, RPS24, RPN1, MYH9, HNRNPUL2, MARK2, CSE1L, STK4, PRKCA, PRMT1, ULK3, RPS20, TNK2, PIGK, PRKAG2, S100A9,
PSMB4, DDB1, RPS5, TMED2, CCT6A, RPL23, SPTAN1, AIMP2, SERBP1, PRPF4, HSPD1, RPL27A, DYNC1I2, RPL13A, UBA52, SIK3, RPL31, EIF3I, MVP, LARP4B, YWHAE, TMED9, ENO1, EIF3L, KRT6A,
RPL6, AP2B1, ACTN4, EIF3H, EIF4G1, RPL3, AAK1, PDHB, KRT77, RPS16, PSMA4, COPA, TPR, MAPK8, NQO2, PHB1, RPS3A, MATR3, SIK2, PSMD11, MYL6, TFG, DYNC1LI2, FBXO22, DLST,
PABPC1, RRBP1, HNRNPU, CAD, TNIK, TNPO1, STAU1, NUCLEOLIN, SNRPD3, CAT, YWHAG, NOP2, AZI2, RPL15, MDN1, KRT5, HNRNPL, RPL7A, HSP90B1, CCT4, RUVBL2, RPS3, PRKDC, RBBP7, DSP,
EIF3D, RPL10, LMNA, DYNLL1, FUS, CAPRIN1, RPS8, YBX1, GANAB, BCAP31, RUVBL1, PSMC5, HSP90AA1, KLB, RPL5, MARS1, ASAH1, DLAT, IDS, LYZ, IGF2BP3, RPS6KA3, RPL13, MYBBP1A, PTBP1,
SURF4, DNAJC13, YWHAQ, SNRNP40, HNRNPK, AURKA, CHLSN, HSPB1, HNRNPA2B1, BMP2K, UBC, EIF3A, STK3, PRKACA, PRPF6, RPL18, NAP1L1, FASN, CSNK2A1, PDPK1, AP2M1, EEF1G, LARS1, GOLGB1, ALDH3A2,
RPS9, RPS21, TMED10, TUBB, CKAP4, PSMC2, PSMC1, DDOST, LARP1, COL8A1, EEF2, PTK2B, SMARCA4, FAM120A, KRT80, HNRNPR, RPL18A, UTRN, PRKAB1, PSMD2, SACK1H, SNRPB2, PRPF8, TGM3, HMGB1,
EEA1, SNRPA1, ALB, SF3B1, RANBP2, GOLGA2, ANXA2, LIMA1, RPL35A, CCNT1, DHX9, RAD50, NUAK1, COPE, SUB1, SF3A1, LGALS3BP, RPL24, KRT6B, GCN1, PSMA7, PRDX1, PSMB1, H4C6, SF3B3,
RPS12, RARS1, DDX20, TUBB3, EEF1D, RPL14, SNRPD2, RPS29, RPL37A, EIF3G, GAPDH, MSN, PPL, KRT9, MARK1, CAMKK2, KARS1, KRT10, DST, PSMC3, DARS1, TCP1, IGF2BP1, TUBA4A, RPL7,
DDR1, MSH6, HDAC1, TUBB4B, PSMD13, PSMA6, KRT2, RPN2, CAMK1D, RPS25, RDX, ATP5F1A, COPB1, TRIM28, CCT2, HNRNPH1, ECPAS, MELK, ARG1, ABCD3, HNRNPM, JUP, MAP1B, HSPA9, TBK1,
RPS10, DDX21, POLR1C, ANP32A, HSD17B4, FLG2, ACOT8, MARK4, IPO7, PSMD4, RPS18, MAPK14, KRT17, KRT1, TANK, PSMC4, CCT7, SYK, DHX15, HSPA1B, PSMC6, ANXA1, EGFR, PKN2, RPS27,
QARS, EIF3B, APOB, PRKAA2, XRN2, MET, CALCOCO2, TUBA1C, POLR1A, AURKB, ATP5F1B, HNRNPD, ACTL6A, YWHAZ

Gene list: STK10
serine/threonine kinase 10. This gene encodes a member of the Ste20 family of serine/threonine protein kinases, and is similar to several known polo-like kinase kinases. The protein can associate with and phosphorylate polo-like kinase 1, and overexpression of a kinase-dead version of the protein interferes with normal cell cycle progression. The kinase can also negatively regulate interleukin 2 expression in T-cells via the mitogen activated protein kinase kinase 1 pathway. [provided by RefSeq, Jul 2008] (NCBI Entrez Gene Database, 6793)
Link: http://www.ncbi.nlm.nih.gov/gene/6793
